Organism: Homo sapiens
Source: Probes & Drugs

Targets (7):
- HDAC6 (histone deacetylase 6): biochemical pActivity 8.85; cellular pActivity 7.2
- HDAC1 (histone deacetylase 1): biochemical pActivity 5.29; cellular pActivity 5.5
- HDAC10 (histone deacetylase 10): biochemical pActivity 6.7; cellular pActivity 6.8
- HDAC3 (histone deacetylase 3): cellular pActivity 5.4
- HDAC2 (histone deacetylase 2): cellular pActivity 4.6
- HDAC8 (histone deacetylase 8): cellular pActivity 5.4
- NCOR2 (nuclear receptor corepressor 2): cellular pActivity 5.4

Compound: HDAC-IN-4
